Organism: Sus scrofa
Source: Gene Ontology annotations
Aspect: biological process
Evidence codes: IBA biological aspect of ancestor; IEA electronic annotation; ISS sequence or structural similarity

Genes annotated directly (6):
- ELN (elastin): involved in, IEA
- HAS1 (hyaluronan synthase 1): involved in, IBA
- HAS2 (hyaluronan synthase 2): involved in, IBA; IEA
- PRICKLE1 (prickle planar cell polarity protein 1): involved in, IEA
- QSOX2 (quiescin sulfhydryl oxidase 2): involved in, IBA
- TGFB1 (transforming growth factor beta 1): involved in, ISS; IEA

Further genes annotated to more specific terms (13):
EFEMP2, EMILIN1, FBLN5, FBN1, LAMB1, LAMB2, LAMB3, LAMB4, MEGF9, MFAP4, NTN4, PXDN, TNXB

GO term: extracellular matrix assembly
The aggregation, arrangement and bonding together of the extracellular matrix.
Identifier: GO:0085029
Parent terms: is a cellular component assembly; is a extracellular matrix organization
Child terms with annotated genes: elastic fiber assembly (6); basement membrane assembly (7)
